Compounds and their targets, Probes & Drugs
Organism: Homo sapiens
Each line gives the genes, then the name.

PGR (cellular pActivity 5.77) -> PD218887
PGR (cellular pActivity 5.82) -> PD217114
PGR (cellular pActivity 6.09) -> PD216760
PGR (cellular pActivity 6.28) -> WAY-607413
PGR (cellular pActivity 6.52) -> PD182378
PGR (cellular pActivity 6.65) -> PD181071
PGR (cellular pActivity 6.65) -> PD181620
PGR (cellular pActivity 6.76) -> PD179871
PGR (cellular pActivity 6.85) -> PD226377
PGR (cellular pActivity 7.57) -> PD180847
PGR (cellular pActivity 8.26) -> LECANINDOLE D
PGR (cellular pActivity 8.35) -> NORGESTOMET
PGR (cellular pActivity 9.96) -> Metapristone
PGR (modulator) -> ORG-31710
PGR (modulator; drug target) -> TELAPRISTONE ACETATE
PGR (modulator; drug target); NR3C1 (antagonist); AR (modulator) -> ULIPRISTAL
PHB1 (inhibitor); PHB2 (inhibitor) -> DIDESMETHYLROCAGLAMIDE
PHF5A (inhibitor; covalent) -> PD193331
PHF5A (inhibitor; covalent) -> PD194440
PHGDH (biochemical pActivity 4.44); MGLL (biochemical pActivity 4.72); FBP1 (covalent) -> PD168641
PHGDH (biochemical pActivity 4.45) -> PKUMDL WQ 2201
PHGDH (biochemical pActivity 4.46) -> PKUMDL WQ 2101
PHGDH (biochemical pActivity 4.48) -> CBR-5884
PHGDH (biochemical pActivity 5.12) -> ML267
PHGDH (biochemical pActivity 5.14) -> PD242591
PHGDH (biochemical pActivity 5.43; cellular pActivity 4.76) -> NCT-502
PHGDH (biochemical pActivity 5.55) -> PHGDH-IN-3
PHGDH (biochemical pActivity 5.6; cellular pActivity 5.64) -> NCT-503
PHGDH (biochemical pActivity 6.39); MGLL (covalent; biochemical pActivity 6.31); FAAH (covalent) -> PD135242
PHGDH (biochemical pActivity 8.52; cellular pActivity 6.18) -> BI-4924
PHGDH (inhibitor; biochemical pActivity 8.52; cellular pActivity 6.62) -> BI-4916
PHLPP2 (biochemical pActivity 4.31) -> SALAZOSULFATHIAZOLE
PHLPP2 (biochemical pActivity 5.43) -> NSC45586
PHNY (substrate; covalent) -> Phosphonoacetaldehyde
PHOSPHO1 (biochemical pActivity 6.25) -> ML345 Analog
PHOSPHO1 (biochemical pActivity 6.25); MPI (biochemical pActivity 4.21) -> PD120955
PHOSPHO1 (biochemical pActivity 6.3); PMM2 (biochemical pActivity 4.02) -> PD232010
PHZB2 (biochemical pActivity 4.66) -> LY88074
PHZR (biochemical pActivity 5.48); LASR (biochemical pActivity 7.53) -> PD004506
PHZR (biochemical pActivity 6.7) -> PD096064
